Organism: Homo sapiens
Source: Harmonizome dataset HPO Gene-Disease Associations
Set type: phenotype
Association: gene-phenotype associations by mapping disease genes to disease phenotypes
Measurement: association by data aggregation

Genes (19):
- CD27 (CD27 molecule)
- CYBA (cytochrome b-245 alpha chain)
- CYBB (cytochrome b-245 beta chain)
- GLB1 (galactosidase beta 1)
- IGHV4-34 (immunoglobulin heavy variable 4-34)
- LIPA (lipase A, lysosomal acid type)
- NCF1 (neutrophil cytosolic factor 1)
- NCF2 (neutrophil cytosolic factor 2)
- NEU1 (neuraminidase 1)
- NOD2 (nucleotide binding oligomerization domain containing 2)
- NPC1 (NPC intracellular cholesterol transporter 1)
- NPC2 (NPC intracellular cholesterol transporter 2)
- PRF1 (perforin 1)
- SLC7A7 (solute carrier family 7 member 7)
- SMPD1 (sphingomyelin phosphodiesterase 1)
- STX11 (syntaxin 11)
- STXBP2 (syntaxin binding protein 2)
- UNC13D (unc-13 homolog D)
- XIAP (X-linked inhibitor of apoptosis)

Gene list: abnormality of macrophages
An abnormality of macrophages. (Human Phenotype Ontology, HP_0004311)
Link: http://compbio.charite.de/hpoweb/showterm?id=HP:0004311
